Phenotype: abnormally decreased mobility of non-neural ectoderm
Species: Xenopus laevis
Database: Xenbase phenotype annotations
Description: Abnormal(ly) decreased mobility of non-neural ectoderm (Temporary definition).
Identifier: XPO:0115669

Genes whose perturbation gives this phenotype (3):
- itgb1.L (integrin subunit beta 1 L homeolog): morpholino injection PMID:22378637
- itgb1.S (integrin subunit beta 1 S homeolog): morpholino injection PMID:22378637
- prickle3.L (prickle homolog 3 L homeolog): mRNA injection PMID:26079437
